# MECOM (MDS1 and EVI1 complex locus)

Organism: Homo sapiens
Source: ChEA3 tissue library, ovary
Content: genes co-expressed with the factor in samples of this tissue

Co-expressed genes (300):
PKNOX2, CD300E, SBK1, LST1, TCF21, GABRA3, TMCO5B, FLI1, RREB1, ADCY10P1, CFAP97D1, FNIP2, KSR2, PNPLA4, SLC5A5, RPH3A, NPIPB4, HMGA2, CDK12, SLC35G5, TCEANC, PDE10A, C20orf204, PDZD2, USP17L18,
GDF6, MTND3P2, AGAP13P, PPP4R3C, GGTLC1, RP11-551L14.4, ABHD1, ZNF724, ARL2BPP1, MYL10, SLC18A1, OR10R3P, GABRA2, HOXB13, EXOGP1, CCR4, RP11-420H19.1, MYO5BP3, MTND4LP10, BEND3P2, TNR, FAM8A6P, IGSF9, HLA-V, RP11-140K17.2,
RP11-565H13.3, RP11-333A23.2, SOX10, AL358113.1, ZNF347, PSPN, NAV3, RP11-1109M24.15, RP5-964H19.2, CTD-2554C21.1, ZBTB47, RP11-419M24.5, RP1-296G17.3, ZNF554, RP11-560A7.1, OR51F5P, AC018442.1, OSCAR, ZNF726, USP17L24, USP17L25, USP17L26, PPP1R21, EPHA1, RP11-510M2.4,
RP5-901A4.5, LGALS7, RP11-97N10.1, ABCA17P, OR51H2P, CCDC90B, ZNF788P, KRTAP10-13P, MED28P8, SLC71A3P, SLC1A7, AMELX, RP6-218J18.2, RP11-747H12.1, MTND1P11, CH507-254M2.4, CICP11, MARK2P6, RP11-807H22.5, SUMO2P17, CLCN3, RP11-397E7.4, KRT8P23, IL5RA, OR7E8P,
CLRN2, AC008686.1, TRIM22, GALNTL6, P2RX6, SLC25A5P5, Z95704.3, RP11-296P7.4, RP11-549A6.1, MTCO1P51, WFIKKN1, RPP14, PGA3, ZPR1, IFNL4, SPHK1, ASS1P1, SLC37A1, CTD-2258A20.3, RP11-355I22.8, OR7E29P, PTCRA, CICP20, FAM27E3, RP11-241I20.1,
RYR1, ZBED8, BCAM, MDGA1, BDH2P1, RP11-308D16.2, OR8H1, TEDDM1, MGC2752, ZNF320, ZSCAN5A, BRWD1P3, RP11-677O4.4, RRP7BP, OR2A12, BTN1A1, OR51I1, RP1-4G17.5, GARIN5B, VASH2, MEIS2, YBX1P7, MMACHC, AC006509.4, RP11-788M5.3,
CTB-95D12.1, SLC22A8, MARCKSL1P2, EEF1DP5, TCTN1, SRRM4, ZNF302, CCDC13, TAL1, TRIM26, IRX1, FIG4, USP16, SCGB3A2, C6orf47, ATRIP, RP4-614O4.11, HDAC6, ATAT1, DENND2B, MAP1LC3A, MLLT3, AC092570.4, RP11-709A23.2, FCN1,
SLC49A3, FAM90A10, SLC2A4, MTRFR, GPM6A, ANGEL1, TCF25, ZBTB14, DSC2, CDH22, RBM25, TSNARE1, SCN2B, YBX1P4, HARS1, MTMR12, THBD, CNGA4, MDS2, PLXDC1, KBTBD12, CRYAA, CHMP3, KCNJ5, KARS1P3,
FXYD1, DRC11, MPHOSPH9, ORC4, CTD-2410N18.5, TAS2R39, PSTPIP1, U51561.1, PLEKHG7, FTO, SH2D7, ZNF705D, SEPTIN4, RP11-617J18.1, SHOX, SRCIN1, INO80C, SEC11A, CCDC154, DCDC2B, CES3, RP11-797H7.1, ACBD7, TVP23A, GEMIN6,
RP3-497J21.1, SPATA21, WFDC10B, GBP1P1, SULT1B1, RP11-345J4.3, KIF2B, KDELR1, CNPY4, RP11-10O17.1, ZNF793, ZNF418, PLA2G2C, PANO1, TTLL9, LRRC37A5P, RP11-252A24.2, CNGA1, CTB-88F18.2, RP11-794P6.2, KCNJ3, MORC4, TVP23C, MC2R, TMEM182,
VSX1, RP11-347C12.3, DRG1, SPATA31A7, AC002984.2, RPS20P22, RP11-516A11.1, CFL1P1, RP11-341N2.5, PLA2G7, LPAR4, SLC4A5, KCNJ2, TBCK, REDIC1, ZBP1, OR5P1P, GPR157, SLC35G3, PATZ1, PLCE1, ATG2A, PTCH2, HHIPL2, ADRA1A,
KLLN, SMIM19, RP13-75G22.1, SETD6, KCNA7, KCTD19, PCDH11X, GYG2P1, KNTC1, RP11-307A17.2, CUL9, SLAMF7, SMG1P7, BCL7B, FAM90A18, FAM90A19, NADK2, RP1-128M12.3, FAM90A3, FAM90A14, FAM90A8, RAB44, CALR4P, LRRC69, RP4-583P15.14
